NR4A2 (nuclear receptor subfamily 4 group A member 2)
Homo sapiens, ChEA3 tissue library, prostate

Content: genes co-expressed with the factor in samples of this tissue

Co-expressed genes (300):
FOSB, NR4A3, NFKBIZ, EGR1, ZFP36, NR4A1, ZNF331, ATF3, EGR3, TRIB1, FOS, RASGEF1B, KLF2, HADHAP1, SLC2A3, PDLIM3, AC010240.2, VMP1, BTG2, FOSL2, KLF6, DUSP1, JUNB, EGR2, CSRNP1,
ATXN1, RP11-631M6.3, FBXO32, NEDD9, AC009060.1, SOCS3, RGPD5, ATXN7, BHLHE40, ADAMTS4, RP11-437B10.1, SLC25A27, ARID1B, CFLAR, CARINH, GADD45B, RGPD6, NDEL1, SYTL4, HIC1, IRF1, PCSK7, RP11-274B21.1, ETF1P2, AP000347.2,
NPIPB4, ENOSF1, REV3L, TSHZ2, ANKRD36, SPDYA, TSC22D1, WEE1, TRIM38, AOPEP, CRISPLD2, COL4A3, PLEKHG2, WDR27, MAML2, YBX3, DMD, STAG3, TSC22D2, REL, RORA, MAPK10, PER2, ZNF440, ALPK1,
SPATA31G1, BAZ2B, DLC1, SYNE1, DIP2C-AS1, TTLL3, AHI1, JUN, ZNF841, SECISBP2, BCL2, LRRTM2, ATXN3, RRP7BP, RGPD8, GPRASP1, PAPPA, MEIS1, COL4A4, GTF2IRD2, MIDEAS, KLF4, TVP23C, SHROOM4, PLAGL1,
PNRC1, SHPRH, NKTR, ZNF562, EMP1, SMG1P7, MPDZ, VEGFA, TCIM, UNC5C, ZBTB20, RBM47, SMG6, ZMAT1, RP11-347C12.1, RP11-9J18.1, TCF7, PIEZO2, UNC80, RPL29P14, CHD2, ANKRD44, AC073333.1, SELE, ABCA8,
ACOT11, INO80D, SORBS2, CEP68, ZNF292, PNISR, WTIP, ABI2, CEP95, CACNA1C, ZNF83, RP11-174O3.3, TET2, AMN1, AKR1B15, PPP1R12B, NHSL2, RP11-124L9.2, IQCN, ABCA5, TSSC2, RP11-188C12.2, MBD5, ZNF814, GRK3,
ZNF532, ICA1L, ECHDC2, AL136097.1, CCDC125, CC2D2A, HELB, GSAP, MCL1, FAM133B, STARD9, CD93, ZNF655, AC008810.1, AL135745.1, ARL17B, RUFY3, SYNPO2, AF111168.1, LDLRAD4, FRMD4B, CH507-42P11.8, APOL4, PLA2R1, ZNF587B,
RNF152, NSUN7, AC010970.2, ANKLE1, CATSPER2, PBX1, DPY19L2P1, PARD3B, GK5, CPLANE1, PRSS48, SETBP1, LRRC4, PHYKPL, LRCH3, HOOK3, PREX2, ZNF274, SATB1, TNRC6B, CLMN, ZNF875, MDM4, TRIM56, RHOB,
LRP2BP, JUND, TCF4, CYB5R4, ATP5PDP4, ARID5A, SLMAP, ZEB2, POLR2J3, SCUBE3, ZNF333, SMAD2, AC109344.1, PLEKHA5, TACC1, AC006116.20, LINC02898, POU5F2, CUX2, RP11-1264N5.1, NOTCH2NLA, SPDYE16, CLEC2D, RGS12, ZNF277,
MAGI2, GARRE1, RP11-455G16.1, ZNF483, SMG1, PHF21B, FAM120B, AASS, AC008072.1, PFN1P2, INTS6, MLYCD, FGF13, OGG1, MKRN5P, TPM4, NFKBID, KMT2A, KLF8, AL023806.1, FOXP1, PLEKHM1P1, FRMD4A, LRCH1, N4BP2L2,
KLRD1, UBAP1L, WSB1, ERVW-1, ARMCX4, TPCN2, MED28, CFAP70, HLA-L, EVA1C, TRANK1, PDE6A, ZFP36L2, DPY19L2P2, PALLD, OLA1P3, CACNB2, C2CD3, AAK1, LARGE1, MACF1, RNF144B, CSPG4P12, USP53, EHBP1L1,
ZNF445, CYP2D6, SLC22A5, METTL21A, AKAP13, NPHP3, THADA, UTRN, ITGA1, ADAM28, TPM1, PHACTR2, BLTP1, CA5B, GSDMB, SCHIP1, C4BPB, ZNF571, ALG13, UTY, PBOV1, TNS1, MACROD2, AC017081.1, AC017081.3
